Mitochondrial abnormalities
Homo sapiens, Enrichr library DisGeNET

Set type: genes associated with a disease
Resource: https://www.disgenet.org

Genes (36):
SLC25A3, GNE, FMR1, NOTCH3, PLEC, TAFAZZIN, ATM, VCP, APRT, PHB2, TARDBP, PEX5, ABCD1, PLA2G6, HADHA, CREBBP, RRM2B, SOD1, PINK1, CD55, POLG, PARL, HIF1A, ITPA, NOS3,
FUS, TYMP, DISC1, LRRK2, AGTPBP1, ELF4, KCNJ10, MEFV, TP53, PPARGC1A, UCP1
